mitochondrial myopathy and ataxia
Saccharomyces cerevisiae S288C, Alliance of Genome Resources disease annotations

A mitochondrial DNA depletion syndrome characterized by cerebellar ataxia, congenital muscle involvement with histologic findings ranging from myopathic to dystrophic, and pigmentary retinopathy that has material basis in homozygous or compound heterozygous mutation in the MSTO1 gene on chromosome 1q22.

Identifier: DOID:0070750
Synonyms: mitochondrial myopathy-cerebellar ataxia-pigmentary retinopathy syndrome; MMYAT; MSTO1-related condition; MSTO1-related disorder
Parent terms: is a autosomal recessive disease; is a cerebellar ataxia; is a mitochondrial DNA depletion syndrome; is a mitochondrial myopathy
Evidence codes: IEA electronic annotation

Associated genes (1):
- DML1 (Dml1p): implicated via orthology, IEA based on MSTO1 (Hsa)
